Organism: Sus scrofa
Source: Gene Ontology annotations
Aspect: biological process
Evidence codes: IEA electronic annotation

Genes annotated directly (1):
- RECQL5 (RecQ like helicase 5): involved in, IEA

GO term: mitotic DNA-templated DNA replication
A DNA replication process that uses parental DNA as a template for the DNA-dependent DNA polymerases that synthesize the new strands during the mitotic cell cycle.
Identifier: GO:1990506
Synonyms: mitotic DNA-dependent DNA replication
Parent terms: is a mitotic DNA replication
